ACBD3
Homo sapiens, Harmonizome dataset Pathway Commons Protein-Protein Interactions

acyl-CoA binding domain containing 3. The Golgi complex plays a key role in the sorting and modification of proteins exported from the endoplasmic reticulum. The protein encoded by this gene is involved in the maintenance of Golgi structure and function through its interaction with the integral membrane protein giantin. It may also be involved in the hormonal regulation of steroid formation. [provided by RefSeq, Jul 2008] (NCBI Entrez Gene Database, 64746)

Link: http://www.ncbi.nlm.nih.gov/gene/64746
Set type: interacting protein
Association: protein-protein associations from low-throughput or high-throughput protein-protein interaction data
Measurement: association by data aggregation

Genes (71):
AP1M1 ATL3 ATP2A2 ATP2A3 CALR CAPN1 CHAF1B CHI3L2 CKAP4 CLGN CLN6 CTSD CUL3 DHCR24 DNAJB11 DUS3L EFTUD2 ELAVL1 ERGIC2 ERGIC3 ERLEC1 GANAB GOLGA3 GOLGB1 GORASP2
GTF2E1 HARS1 HM13 HSPH1 ITGAL ITGB2 ITM2B KIR3DL1 KIR3DL2 LDLR LMAN1 LMAN2 MESD NGLY1 OS9 PDIA3 PGRMC1 PHB1 PI4KB PRKCSH RAB5IF RHOC RNF5 RPN1 RPUSD2
SARS1 SDF2 SDF2L1 SEC61A1 SEH1L SEL1L SMURF2 SNF8 SSR4 SUMO2 SUN1 TBCD TGOLN2 TMEM38B TRBC1 TRBV12-3 UBC UGGT1 UNC45A VPS36 WDR12
